Organism: Rattus norvegicus
Source: miEAA, GO Annotations indirect mature

microRNAs (15):
- rno-miR-98-5p
- rno-miR-132-3p
- rno-miR-212-3p
- rno-miR-93-5p
- rno-miR-29a-3p
- rno-miR-145-5p
- rno-miR-34a-5p
- rno-miR-1-3p
- rno-miR-107-3p
- rno-miR-106b-5p
- rno-miR-30e-5p
- rno-miR-15b-5p
- rno-miR-676
- rno-miR-29c-3p
- rno-miR-16-5p

microRNA set: mitochondrial outer membrane (GO:0005741)
